Organism: Homo sapiens
Source: Enrichr library GWAS Catalog 2025
Set type: genes mapped to variants associated with a trait
Resource: https://www.ebi.ac.uk/gwas

Genes (87):
ABAT, ABRAXAS1, APEX1, APTX, ARHGEF7, ASCL1, ASH2L, BABAM2, BRCA1, BRSK1, BUB3, CCNJ, CDK12, CENPU, CHD7, CHEK2, DCAF4, DDX17, DIDO1, DMC1, DPH6, EIF3M, EIF4E, EIF4EBP1, EXO1,
FANCI, FBH1, FNDC4, FSHB, GAD1, GNRH1, GSPT1, GTF3C2, H1-10, HAPSTR1, HELB, HELQ, INO80, KISS1R, KMT5C, KNTC1, KPNA3, MAK, MCM8, MSH5, MSH6, MYCBP, NLRP11, NYAP2, PARL,
PARP2, PGAP3, PITPNM2, PIWIL1, PNP, POLG, POLR2E, POLR2H, PRIM1, PRRC2A, PTGDR, RAD21, RAD54L, REV3L, RHBDL2, RNF44, RPAIN, SGIP1, SH3PXD2B, SHPRH, SLCO4A1, SPPL3, SRSF9, STAR, STARD3,
STX6, SYCP2L, TAC3, TDRD3, TENT4A, TLK1, TMEM150B, U2AF2, UIMC1, ZAR1, ZCCHC2, ZNF729

Set: MENOPAUSE (AGE AT ONSET)
